Organism: Homo sapiens
Source: Enrichr library Rummagene signatures
Set type: gene sets mined from supplementary tables of open-access papers
Resource: https://rummagene.com/

Labelled down (558):
PTGDS, HMGCR, HACD3, TMEM88, GRPEL2, CSGALNACT1, HLA-DRB5, PET100, ENPP4, PHLDB2, SPATA13, CPD, KLHL5, LUC7L3, ARHGAP29, LRIG2, HMCN1, PKD1L1, SHANK3, PLAGL1, PZP, MRTFB, INMT, RPL26L1, TMEM123,
ANKRD50, MFSD6, CDH5, LPAR6, PDGFB, FABP4, COX7B, FXYD6, POT1, TMEM41B, RPL34, TMEM87B, RPS17, RPS21, CIRSR, PIK3C2A, PREX2, AGAP2, RSRP1, COX6C, BOLA2B, MFSD8, ATP5F1E, ASB12, DNAJB14,
TMEM260, BORCS7, ZMYM1, THOC1, AKT3, ARHGEF15, CARD10, APOL3, CCM2L, CD300LG, CDK6, GUCY1B1, CCDC82, CD109, GJC1, ZNF880, ORMDL1, STAG3, TEK, MAOA, CIAO2A, FAM229B, TIMM8A, ARHGAP27, SFXN5,
SASH1, PRKX, TCF15, MMADHC, SCN7A, PTPRB, RPL39, USP40, CAV2, RPS23, ANO1, RASA2, PRKCH, TTC14, OAS3, STARD9, EDEM3, CCDC66, MOSPD2, HSPBAP1, BOLA2, CCDC18, TRPT1, TJP1, ADSS2,
PLOD2, SLC18B1, ZFYVE16, JCAD, APLNR, ANKS1A, MSANTD2, RNASE1, FXYD6P3, ZNF605, TBC1D9, HSPE1, STARD13, IRAK3, TIPARP, RIC1, ZCCHC4, MYLK4, AHCYL1, CD46, TUBD1, ARL15, HLA-DRB4, GUCY1A1, POLR2I,
MED23, EPHB4, ADCK1, RPL37, TMEM168, TRIB2, ABLIM3, DMRT2, GNG11, UBE4A, RAPGEF5, NDUFA6, TSPAN18, APOL1, ARHGEF25, XAF1, DENND3, PPIC, EFNB2, CREBZF, ABCC5, CALCRL, AASS, DDX17, ABHD13,
FAM131B, PEAR1, GEN1, SPTLC1, ZNF493, F8, PCDH1, MTERF2, CA4, REEP2, UQCRB, LHFPL6, GIMAP1, ITM2A, STOM, LAMA4, CYYR1, PCGF3, PLK2, EBF3, RPS3A, ATP5MJ, WSB1, SLC25A36, SEMA3G,
COPS5, RBMS2, SIKE1, CLDN5, DLC1, RPS18, ID1, LNX1, TSPAN14, DACH1, PDP1, NEDD9, SPATA24, GPRASP1, TSPAN15, KCNMB4, ZSCAN26, GJA1, AVIL, GATA2, DAAM2, NSMCE4A, PHACTR2, GIMAP8, EFNA1,
MX1, ALDH1A2, RPL26, RNF139, CARHSP1, AIF1L, BST2, ARGLU1, ARHGAP32, COXFA4, BTG1, DDX5, MMRN2, MCTS1, LDB2, C1QTNF9, IFI44L, UQCRQ, CDKN2AIP, ERG, RNPC3, ITGA1, IFI27L1, NRP1, PRKD2,
TIPE1, OST4, NPHP1, MYL1, RIC3, PLD1, KGD4, FLT1, C2CD5, ATP2C1, CCDC85A, TMEM63A, IDO1, PVR, PLEKHG3, PECAM1, EDNRA, RANBP6, APOLD1, HNRNPU, NFAT5, IST1, CLMN, STON1-GTF2A1L, DENND2A,
LGALS3, CD93, ADA, TFAM, GNAI1, CLEC14A, NOTCH4, SRSF7, MAT2A, TCIM, MRPS14, KAZALD1, SHE, KCTD6, PNISR, FNBP4, PAN3, ADGRL4, TPO, RNFT1, TAMALIN, PLD2, OSBPL3, FAM171A1, NOSTRIN,
PVRIG, ZNF32, EIF2AK2, MYO19, ADGRF5, TM4SF1, ARAP3, SEMA6A, C1QTNF9B, YTHDC2, CPVL, TRMT10C, TSPAN13, SLC6A1, CCDC50, TIMM9, COLEC12, SLFN11, SIRAL2, STRADB, NAA16, SRSF5, TOMM7, COL27A1, COX17,
TARBP1, CLCN5, TRUB1, VEGFA, LRRC8C, GSAP, HSPA12B, RAB8B, HTRA3, MYO10, MYCT1, VCPKMT, ARHGAP31, AVPR1A, GATAD1, CCNB1IP1, PXDN, DOCK6, CEACAM19, SH2D3C, SLFN13, ADCY4, EMCN, MGAT3, CAMK2N1,
COL15A1, ITPKB, FLI1, STON1, SREK1, NDRG4, SRSF11, RPS29, FMO2, RET, RPS15A, FABP5, TMEM273, SENP7, HLA-DRB1, ZNF600, LEPROTL1, ATP5F1EP2, FLT4, JKAMP, KANK3, MTRF1, EGFL7, MYO1B, HIF3A,
KLF8, AK2, NUP54, HELZ2, GPRIN3, LRCH1, RPL23, TUG1, GIMAP7, LBR, RPL9, ACE, OGT, PLS3, WDR11, ASAP1, CDH23, IFI27, ATP1B2, TCF4, GIMAP4, ATP5ME, IFI27L2, HYCC1, PODXL,
ZNF449, CAV1, PRPF38B, DMTF1, MTLN, TMEM254, MYO6, DDX3Y, PCDH12, MYSM1, SLC39A10, NDUFB1, ZBTB33, SLC46A3, TSPAN8, F11R, RPS13, CSAD, SMPDL3A, PRKAA1, GRK5, NEURL1B, SEPSECS, PTAR1, SLIRP,
AFDN, CTNNBIP1, SHROOM4, ESAM, TRIM52, BOLA3, RASGRF2, TANC1, NID2, JAM2, POU2F1, CEP162, GPCPD1, ID3, CCNT2, TMOD3, NR2C1, SPTLC2, HECW2, RPS7, MRPS25, ELK3, CAVIN2, GPIHBP1, ATP5MK,
CCNL1, DCUN1D4, MTX3, HLA-DRB3, NDNF, ITIH5, MME, ETNK1, ETS1, S1PR1, DLL4, NLRP1, STX3, STXBP6, TRNP1, NUDT8, COX5B, RPL31, BCL6B, STAMBP, MSTN, PDE8A, TMEM126B, GABBR1, PTBP3,
IFT172, APCDD1, UGGT2, MFAP3, FAM91A1, SLC38A1, PFKFB1, ARL6IP1, RGS5, SEC61G, NKTR, NAB1, OAS2, SEMA4C, CCNH, FZD4, CLK1, DOCK9, NFASC, VPS37B, DIPK2B, AHI1, APOL4, ZNF655, UTY,
EPB41L2, FABP5P3, AQP1, COX7A1, AMT, YES1, ATP2B4, SOX17, COL4A4, STUM, APOL2, MECOM, TRO, TPRKB, ITPRID2, DTX3, ZKSCAN8, ZNF780A, MX2, EPAS1, NRN1, MLF1, TMEM126A, ZNF780B, CNOT6L,
WARS1, COMMD6, CALM2, RIPOR3, TUBE1, ITGA6, RBM33, PPP1R16B, COX7C, GUCY1A2, NSA2, TNFSF10, COL4A1, FRMD3, TACC1, RPS25, RHOJ, ZDHHC17, USHBP1, SH3YL1, SPARCL1, SNRPA1, EML4, COL5A3, RPL23A,
SLC5A6, PGF, NFKBIZ, GIMAP6, TIE1, TOMM5, NRIP2, TENT2, NDUFB3, TIA1, FGL2, CCDC14, SOX7, SLC36A2, ALS2CL, PRKY, PDE7B, EPB41L4A, KIF26A, RPLP2, ZBTB34, COL4A3, G2E3, MCF2L, PPWD1,
IER2, RASSF3, NIPAL2, FZD6, PRCP, BTNL9, A2M, ORC2

Set: PMC6503873-aging-11-101904-s002.xlsx-BL Y Vs BL O-Down-regulated Genes
Study: PMC6503873
